# branched-chain amino acid metabolic process

Organism: Macaca mulatta
Source: Gene Ontology annotations
Aspect: biological process
Evidence codes: IEA electronic annotation

The chemical reactions and pathways involving amino acids containing a branched carbon skeleton, comprising isoleucine, leucine and valine.

Genes annotated directly (2):
- BCAT1 (branched chain amino acid transaminase 1): involved in, IEA
- BCAT2 (branched chain amino acid transaminase 2): involved in, IEA

Further genes annotated to more specific terms (22):
- LOC704978
- DBT (dihydrolipoamide branched chain transacylase E2)
- BCKDHB (branched chain keto acid dehydrogenase E1 subunit beta)
- IVD (isovaleryl-CoA dehydrogenase)
- HIBCH (3-hydroxyisobutyryl-CoA hydrolase)
- ACADSB (acyl-CoA dehydrogenase short/branched chain)
- SLC25A44 (solute carrier family 25 member 44)
- BGLAP (bone gamma-carboxyglutamate protein)
- MCCC2 (methylcrotonyl-CoA carboxylase subunit 2)
- ACAD8 (acyl-CoA dehydrogenase family member 8)
- HSD17B10 (hydroxysteroid 17-beta dehydrogenase 10)
- DLD (dihydrolipoamide dehydrogenase)
- ECHS1 (enoyl-CoA hydratase, short chain 1)
- HIBADH (3-hydroxyisobutyrate dehydrogenase)
- PPM1K (protein phosphatase, Mg2+/Mn2+ dependent 1K)
- HMGCLL1 (3-hydroxy-3-methylglutaryl-CoA lyase like 1)
- BCKDHA (branched chain keto acid dehydrogenase E1 subunit alpha)
- TMEM91 (transmembrane protein 91)
- HMGCL (3-hydroxy-3-methylglutaryl-CoA lyase)
- ECHDC2 (enoyl-CoA hydratase domain containing 2)
- AUH (AU RNA binding methylglutaconyl-CoA hydratase)
- ALDH6A1 (aldehyde dehydrogenase 6 family member A1)

Identifier: GO:0009081
Synonyms: branched chain family amino acid metabolism
Parent terms: is a amino acid metabolic process; is a carboxylic acid metabolic process
Child terms with annotated genes: L-leucine metabolic process (9); branched-chain amino acid biosynthetic process (2); branched-chain amino acid catabolic process (24)
